intracellular protein transmembrane transport (GO:0065002)
Caenorhabditis elegans, WormEnrichr library GO Biological Process GeneRIF Predicted zscore

Set type: genes predicted for the term from their co-expression with genes already linked to it

Genes (200):
abts-3, ace-2, acy-1, acy-3, aex-3, apa-2, atgp-1, B0198.3, bam-2, bar-1, bug-1, C11E4.6, C26D10.6, C34F6.10, camt-1, cca-1, ccb-1, cdh-1, ceh-18, cfi-1, che-3, ckr-2, cla-1, clc-8, clip-1,
cpna-5, ctbp-1, daf-5, deb-1, dep-1, dgk-1, dgk-3, DH11.5, dlk-1, dmsr-1, dnbp-1, dop-5, dre-1, dyc-1, dyn-1, dys-1, egl-10, egl-15, egl-19, egl-2, egl-44, egl-8, exc-5, exc-7, F10E7.9,
F10G8.8, F21D12.3, F28C1.3, F28E10.1, F32B5.7, F33G12.6, F43B10.1, fln-2, fmil-1, frm-3, gap-1, gbb-1, gei-1, gfrl-1, gpa-7, gpcp-1, H10E21.5, H11E01.3, hda-4, hif-1, hlb-1, hlh-30, ilcr-1, inx-1, jac-1,
jip-1, jnk-1, jph-1, K05F1.6, K09F5.6, kcc-2, kin-1, kin-2, kin-29, klc-2, klp-4, lad-2, lec-3, lev-10, lgc-39, lim-9, lin-14, lin-17, lin-2, lin-59, M02E1.1, madd-2, marc-5, max-1, mgl-2,
mig-39, mlk-1, mpz-1, mrp-1, nca-2, ncx-2, nep-11, nep-2, nep-21, nep-26, nhr-1, nlg-1, nlr-1, nrx-1, olrn-1, pde-1, pde-4, pde-6, pdfr-1, pef-1, pitp-1, plc-1, plx-2, pry-1, ptl-1,
ptp-1, ptp-3, qui-1, rbc-1, rbf-1, rgs-6, rhgf-1, rig-3, rig-6, rpm-1, rpy-1, sad-1, saeg-1, sem-4, shn-1, sipa-1, slo-1, sma-9, soc-2, spc-1, spv-1, sup-37, syd-1, syg-1, T12A7.2,
T13H5.1, T23F2.2, T28D6.4, tag-278, tax-6, tmc-1, tmem-24, tom-1, tpa-1, trk-1, tub-2, twk-2, uig-1, unc-1, unc-10, unc-103, unc-104, unc-13, unc-14, unc-16, unc-18, unc-2, unc-36, unc-41, unc-43,
unc-44, unc-49, unc-53, unc-64, unc-68, unc-7, unc-70, unc-73, unc-79, unc-80, unc-82, unc-83, unc-9, vhp-1, W03G11.4, wdfy-3, wdr-62, Y54G2A.26, Y64G10A.7, zag-1, ZC190.4, zfh-2, ZK265.7, ZK287.1, zoo-1
